Organism: Arabidopsis thaliana
Source: Gene Ontology annotations
Aspect: biological process
Evidence codes: TAS traceable author statement

Genes annotated directly (1):
- SNX1 (sorting nexin 1): acts upstream of or within, TAS PMID:17999644

GO term: endosome to lysosome transport
The directed movement of substances from endosomes to lysosomes.
Identifier: GO:0008333
Parent terms: is a lysosomal transport; is a vesicle-mediated transport
